AGTPBP1
Homo sapiens, miEAA, NPInter mature

microRNAs (21):
hsa-miR-103a-2-5p, hsa-miR-107, hsa-miR-139-3p, hsa-miR-141-3p, hsa-miR-16-2-3p, hsa-miR-182-3p, hsa-miR-195-3p, hsa-miR-196a-3p, hsa-miR-200a-5p, hsa-miR-221-3p, hsa-miR-222-3p, hsa-miR-3143, hsa-miR-32-3p, hsa-miR-369-3p, hsa-miR-4310, hsa-miR-4328, hsa-miR-543, hsa-miR-579-3p, hsa-miR-582-3p, hsa-miR-655-3p, hsa-miR-9-3p
